# H3K36me3 C2C12 mm9

Organism: Mus musculus
Source: Enrichr library ENCODE Histone Modifications 2015
Set type: genes marked by a histone modification in a cell type, from ChIP-seq
Resource: http://genome.ucsc.edu/ENCODE/downloads.html

Genes (406):
Snord49b, Rps7, Rps24, Ptma, Ssb, AI506816, H3f3b, Morc2a, Nup50, Anapc11, Slc5a3, Eif4a2, Snord33, Ddah2, Ddx50, Washc5, Rps11, Snora75, Thbs1, Snord49a, Atp5mc3, Gas5, Mir92-1, Cct4, Rnf167,
Mir19a, Csnk1a1, Malat1, Ccnl1, Hnrnpu, Cog4, Snora44, Rpl17, Mir221, Mgme1, Lmbrd2, Zfas1, Ndufb9, Eif4g2, Spmap1, Slc25a4, Rpl23a, Mir3076, Pbrm1, MIR3096, Tpt1, Purb, Npm1, Snrpf, Gm7008,
Pabpc1, Fgf18, Surf6, Phlda1, 2410006H16Rik, AA465934, Snora52, Rpl11, Csnk1e, Snord1b, Tmpo, Rpl13a, Eif2s2, Sub1, Snhg15, Prr11, Zbtb37, Nucleolin, Snora61, 4933408J17Rik, Rpl38, BC030307, Sf3b3, Sap130, Slc20a1, Snhg7,
Tars1, Snord87, Aco2, Mir18, Naca, Phf5a, Snord73a, Epb41l4aos, Btf3, Rpl9, Snord7, Srsf1, Eno1, Hspa5, Psmg2, Cnbp, Atpsckmt, Ska2, Ddx27, Eno1b, Eif3l, Nfs1, Bscl2, Cep95, Rmi1,
Rplp2, Snora7a, 1110038B12Rik, Cdv3, Tug1, Mir3064, Rps3, C130036L24Rik, Snord111, Bub3, Ptges3, Trim59, Hnrnph1, Snhg8, Snhg5, Srsf6, Snord12, Snora21, Snora62, Rpl8, Ddx17, Snord1a, Slc38a2, Ndufa7, C330013E15Rik,
Poldip3, Matr3, Gng3, Rps12, Hsp90b1, Snord58b, Med22, Eif1, Rps27rt, Baz2a, Cox20, Snord69, Mir677, Vim, Mir22hg, Cbx5, Tsr1, Cep76, LOC100504703, Sf1, Zfp706, Snord91a, Snora16a, Zfp740, Sgsm2,
Rpl27, Snora19, Skp2, Rps27, Snord99, Snord57, Glmp, Pex12, Ubb, Plk2, Nek2, Mir103-1, Sec61g, Spp1, Top2a, Snora41, Eef1b2, Ttc14, Snora74a, Mrps6, Eif4a1, Lgals1, Fbxo5, Snord2, Myl12a,
Mir29a, Snora43, Rpl19, Snord68, Eid3, Snord35b, Atf4, Snhg6, Sp1, Puf60, Dazap2, Polg2, Eef1g, Cct5, Mir7-1, Klf10, Snora81, Gm3086, Neat1, Snord43, Snord72, Sf3a3, Slc25a11, Hcfc1r1, Mir29b-1,
Srsf2, Azin1, Ttyh2, Mirlet7c-2, Mir222, Lrsam1, Ccdc85b, Snord34, Snord4a, Snhg4, Rdh10, Tatdn1, Prpf8, Rrh, Snord22, Kansl2, AI450353, Ptbp1, Snora34, Fosl1, Actb, Ext1, 6430706D22Rik, Foxred2, Znfx1,
Mir22, Hjurp, Snord15a, Iqcg, Trib1, Mir5121, Rpl30, Rps28, Particl, Ccna2, Tuba1b, Snord16a, A730008H23Rik, E130317F20Rik, Eif4a3, Rnu12, Rpl35a, Hnrnpab, Hspe1, Rpsa, Hsp90aa1, Ccn1, Bkgd, Cited2, Hnrnpa1,
Snord67, Stk24, Gm5643, Tmem223, Mir1898, Ndufs1, Thoc6, Rps20, Sfpq, Tomm22, Pmpca, Mir1894, Clhc1, Ppia, Rpl35, Csf1, Actg1, Pdk4, Gps2, Rpl7a, Tubb4b, Snord65, Pnrc2, Dapk3, Rpl7,
Snora28, Rpl37, Rbm39, Snord19, Rpl3, Taf1d, Ccn4, Nop56, Alyref, Styx, Hnrnpa2b1, Brix1, Rpl13, Snord70, Mettl2, Slc3a2, Wac, Rad1, Maml1, Snora24, Ifrd1, Pfn1, Slc35b2, Snhg16, Rpl6,
Snord11, Cd63, Rpl32, Gnl3, Snord42b, Mir350, Atp5f1a, Tusc2, Hsp90ab1, Mcts2, Atp5pb, Tspan31, Mir17hg, Cbx3, Snora33, Snord66, Snord35a, Snord37, Lias, S100a4, Isy1, Bltp2, Snord1c, Ube2frt, Zfp622,
S100a5, Mat2a, Snord42a, Rpl23, 0610009L18Rik, Mir19b-1, Ube2s, Ccar1, Rack1, Snord83b, Eef2, Cdk4, Fhl2, Rps27a, Rpl4, Snord47, Snora17, Mir140, Snapc5, Snord32a, Mir17, Kpnb1, Atp5f1b, Snord95, Snord96a,
Wdr77, Entr1, Rpl12, Romo1, Ankrd1, Nsmce2, Eif3d, Mcl1, Mir1938, Snora2b, Snord82, Hsf5, Atad2, Mrps18b, Mirlet7b, Rpl15, Mir21a, Eif5, Mir1949, Zwilch, Mfsd11, Mir20a, Snord100, Cd68, Ddx5,
Cct2, Aebp1, Snord17, Gm10052, Txn2, Snord110, Ppp1r10, Hspd1, Smdt1, Tlcd2, Snora31, S100a10, Dynap, Snx5, Mybbp1a, Cdca4, Dhx9, Rps6, Rps14, Snora65, Zwint, Snord52, Gm12191, Ssbp1, Pcbp2,
Snhg1, Rsrp1, Gm4285, Syf2, Snhg12
